# negative regulation of RNA-dependent RNA polymerase activity

Organism: Mus musculus
Source: Gene Ontology annotations
Aspect: biological process
Evidence codes: ISO sequence orthology

Any process that stops, prevents or reduces the frequency, rate or extent of RNA-directed 5'-3' RNA polymerase activity.

Genes annotated directly (1):
- Eif4a2 (eukaryotic translation initiation factor 4A2): involved in, ISO

Identifier: GO:1900260
Synonyms: down regulation of ribonucleic acid replicase activity; down regulation of ribonucleic acid-dependent ribonucleate nucleotidyltransferase activity; down regulation of ribonucleic acid-dependent ribonucleic acid polymerase activity; down regulation of ribonucleic replicase activity; down regulation of RNA nucleotidyltransferase (RNA-directed) activity; down regulation of RNA replicase activity
Parent terms: is a negative regulation of catalytic activity; is a regulation of transferase activity
